Organism: Homo sapiens
Source: Enrichr library WikiPathways 2016
Set type: genes taking part in a curated pathway
Resource: http://www.wikipathways.org/index.php/Download_Pathways

Genes (14):
- CDC42 (cell division cycle 42)
- MIR29B2 (microRNA 29b-2)
- TP53 (tumor protein p53)
- MIR101-1 (microRNA 101-1)
- MIRLET7A2 (microRNA let-7a-2)
- MIRLET7B (microRNA let-7b)
- PIK3R1 (phosphoinositide-3-kinase regulatory subunit 1)
- MYC (MYC proto-oncogene, bHLH transcription factor)
- CDK6 (cyclin dependent kinase 6)
- E2F3 (E2F transcription factor 3)
- MIRLET7F2 (microRNA let-7f-2)
- MIR148B (microRNA 148b)
- MIR29B1 (microRNA 29b-1)
- MIR34A (microRNA 34a)

Gene list: Metastatic brain tumor Homo sapiens WP2249
